# PMC6547541-13059 2019 1713 MOESM2 ESM.xlsx-Eig DN-Unnamed 33

Organism: Homo sapiens
Source: Enrichr library Rummagene signatures
Set type: gene sets mined from supplementary tables of open-access papers
Resource: https://rummagene.com/

Labelled down (156):
CILK1, DUSP16, DUSP4, EDN1, FA2H, FGFRL1, FOSL2, FZD5, GALM, GATC, GCOM1, GDF15, GFUS, GJB1, GPRC5A, GSTA1, GSTA2, GSTA3, GSTA5, GULP1, H1-0, HAMP, HES6, HLA-DMA, HMGA1,
HTR3A, HUNK, IL15RA, IL27RA, IQGAP2, IQSEC2, IRF5, ITPRID2, JUN, KANK2, KCNQ1, KLF4, KLF6, LGR4, LMO4, LRRK1, LRRN1, LTF, LYN, MAPK6, MCCC1, MERTK, MGLL, MICA, MICALL1,
MICB, MMP14, MTR, MUC1, MYBBP1A, MYO1C, MYZAP, NEDD4, NEDD4L, NET1, NME1-NME2, NME2, NME2P1, NOSTRIN, NPAS2, NR5A2, NRG4, OCLN, ODAM, ONECUT1, ORAI1, OSMR, OTUD7B, OVOL1, PACS1,
PAQR7, PDP1, PIP5K1B, PLA2G10, PLA2G1B, PMEL, POLR2M, PPARD, PPRC1, PRKCSH, PROX1, PSMB10, PYGL, RAF1, RBM38, RBPJ, RETSAT, RIPK3, RNASE1, RPS6KB2, RRAD, SAMHD1, SECTM1, SERPINB1, SGK1,
SH2D4A, SHANK2, SKA3, SLC19A1, SLC25A15, SLC25A37, SLC26A9, SLC41A1, SLC9A1, SMAD1, SMAGP, SMARCD2, SMO, SMPDL3B, SP100, SP110, SPATA13, SPRY1, SRPK1, TARBP2, TBC1D16, TC2N, TCF3, TCIRG1, TET3,
TGIF2, TK1, TLR3, TMEM102, TMEM97, TMPRSS2, TNFRSF10A, TNFRSF10B, TNFRSF10C, TNFRSF10D, TNNI2, TPBG, TPD52L1, TPST2, TRAF4, TRAF7, TRPM4, TST, TTC7A, UBA7, UBE2U, UGT1A6, VTN, WWC1, ZBTB16,
ZFHX3, ZFP36L1, ZMIZ2, ZNF444, ZNF704, ZYX

Study: PMC6547541
